Gene set: Hyperornithinemia
Species: Homo sapiens
Database: Enrichr library Rare Diseases AutoRIF Gene Lists
Set type: genes associated with a disease
Resource: https://amp.pharm.mssm.edu/geneshot/

Genes (54):
- POLE (DNA polymerase epsilon, catalytic subunit)
- CGA (glycoprotein hormones, alpha polypeptide)
- CRP (C-reactive protein)
- SLC25A29 (solute carrier family 25 member 29)
- FGFR2 (fibroblast growth factor receptor 2)
- SLC7A8 (solute carrier family 7 member 8)
- OAT (ornithine aminotransferase)
- SLCO2A1 (solute carrier organic anion transporter family member 2A1)
- RPE65 (retinoid isomerohydrolase RPE65)
- ALDH4A1 (aldehyde dehydrogenase 4 family member A1)
- MTHFR (methylenetetrahydrofolate reductase)
- STRADA (STE20 related adaptor alpha)
- BCR (BCR activator of RhoGEF and GTPase)
- PCNA (proliferating cell nuclear antigen)
- ABCA4 (ATP binding cassette subfamily A member 4)
- GAA (alpha glucosidase)
- AGA (aspartylglucosaminidase)
- SLC25A15 (solute carrier family 25 member 15)
- CHM (CHM Rab escort protein)
- DKK1 (dickkopf Wnt signaling pathway inhibitor 1)
- HRC (histidine rich calcium binding protein)
- ORC1 (origin recognition complex subunit 1)
- CTNS (cystinosin, lysosomal cystine transporter)
- ROM1 (retinal outer segment membrane protein 1)
- LAT (linker for activation of T cells)
- SLC6A8 (solute carrier family 6 member 8)
- PRODH (proline dehydrogenase 1)
- ABO (ABO, alpha 1-3-N-acetylgalactosaminyltransferase and alpha 1-3-galactosyltransferase)
- GAMT (guanidinoacetate N-methyltransferase)
- GATM (glycine amidinotransferase)
- RPE (ribulose-5-phosphate-3-epimerase)
- ORC2 (origin recognition complex subunit 2)
- NDP (norrin cystine knot growth factor NDP)
- SLC25A2 (solute carrier family 25 member 2)
- VEGFA (vascular endothelial growth factor A)
- TNF (tumor necrosis factor)
- C9 (complement C9)
- ICAM1 (intercellular adhesion molecule 1)
- MSC (musculin)
- OTC (ornithine transcarbamylase)
- CIT (citron rho-interacting serine/threonine kinase)
- SP1 (Sp1 transcription factor)
- PDE6C (phosphodiesterase 6C)
- TYR (tyrosinase)
- NUCLEOLIN (nucleolin multifunctional protein)
- ERG (ETS transcription factor ERG)
- LAT2 (linker for activation of T cells family member 2)
- PRPH (peripherin)
- SLC7A5 (solute carrier family 7 member 5)
- LIF (LIF interleukin 6 family cytokine)
- NAGS (N-acetylglutamate synthase)
- SLC37A4 (solute carrier family 37 member 4)
- NF1 (neurofibromin 1)
- TAT (tyrosine aminotransferase)
